# TBX4 (T-box transcription factor 4)

Organism: Homo sapiens
Source: ChEA3, ARCHS4 co-expression library
Content: the 300 genes whose expression follows the factor's most closely across public RNA-seq samples

Co-expressed genes (300):
ZNF713, TCF23, AGER, ATP1A4, NPFFR1, ZBTB8B, CA5A, TSLIG3C, ZNF793, FAM221A, OR7D2, PKD1L2, IZUMO2, RHBG, HCAR1, ZNF774, TMEM266, AP4S1, LHFPL5, ZNF665, INMT, ZNF556, TRIM73, ZNF716, KIR3DX1,
RTKN2, TLCD2, SFTPA2, EMP2, FOXL2NB, KCTD19, KCNJ5, TMEM105, MOGAT3, MORN3, CATSPERG, MRPS17P1, SFTPD, ZBTB8A, GTF2IRD2, MKRN9P, LRRC36, SMIM31, FER1L5, ADGRD2, PCDHA9, NUGGC, AMD1P4, PPP5D1P, SLC26A8,
ZNF726, U2AF2, PSPN, SFTPA1, ASB18, SLC34A2, ZNF506, PDE4C, MCF2L2, PCDHGA8, KIF6, RPS6P20, STMND1, NMNAT1, SH2D3A, GTF2IP7, LRRC74B, ZNF891, DAPK2, PDCD6IPP2, NUBPL, ZNF554, C5AR2, ZNF785, ACBD7,
SPATA31A7, CATIP, PLEKHH2, VSTM4, PCDHB1, SFTPC, ATXN7L3, OLA1P3, TSPAN10, HDGF, TCEANC2, MPV17L, NMTRS-TGA3-1, IGHD1-1, IGHD1-14, IGHD1-20, IGHD1-26, IGHD1-7, IGHD1OR15-1A, IGHD1OR15-1B, IGHD2-21, IGHD4-11, IGHD4-17, IGHD4-23, IGHD4-4,
IGHD4OR15-4A, IGHD4OR15-4B, IGHD5-12, IGHD5-18, IGHD5-24, IGHD5-5, IGHD5OR15-5A, IGHD5OR15-5B, IGHD6-13, IGHD6-19, IGHD6-25, IGHD6-6, IGHD7-27, IGHVIII-22-2, TRBD1, TRDD1, TRDD2, TRDD3, ZNF674, TRIM60P10Y, ELOCP13, F2RL3, OLA1P2, ELOCP4, ZNF843,
FAM153CP, KRTAP5-14P, ANKLE1, TERB1, TSPY21P, IGHD3OR15-3A, IGHD3OR15-3B, CCNB3P1, USHBP1, TMEM213, IHO1, ZNF850, SLC36A2, MTND3P3, WTIP, YWHAEP2, ELOCP33, RBM22P2, TSPY16P, CFAP74, FAM227A, ZNF99, PXMP4, MTND4P30, ZNF969P,
PLIN5, BCAS4, IGHD2OR15-2A, IGHD2OR15-2B, DAND5, UPF1, PRR19, PCBD2, IDO2, CEACAM22P, HERC2P8, ZNF382, HERC2P5, CEP112, CFAP221, PCDHA4, ZNF383, TMEM78, ELOCP9, TFAP4, SLC25A45, CYP3A43, SLC30A2, KCNG4, NCMAP,
PRPF19, SHE, CDY8P, CYP27C1, STPG1, NACC1, MTFMT, HNRNPA1L3, CNR2, NOS1, CABP4, ZBTB3, UQCRHL, SPACA6, SHISAL2A, LRRD1, POLN, WFDC1, STRC, CEACAM19, HYKK, P2RX5-TAX1BP3, CPAMD8, CSTL1, SLC52A1,
MTND3P20, TMPRSS11BNL, MED15P9, IZUMO1, ZNF557, LRRC57, NELFB, NOP9, ABCA9, ASPA, DDX50P1, TRIM72, BCL2L15, UBE2V2P2, SCN7A, PROSER3, SLFN12L, DUOX1, SLC14A2, ZNF70, TMEM68, PCDHGA6, GSTT4, NPAP1, TAF1L,
DMC1, MAS1, GEMIN6, LRRN4CL, CCDC122, LYPD5, PTGES3L, BNIP3P28, ADAMTS7P3, SLC9A4, ABHD1, LPO, OPRD1, SCLY, LRRC59, CCDC158, HAP1, SMG5, GPR82, ARHGAP28, PLA2G4C, PPP6R1, SPIRE2, VENTXP4, MOGS,
SZRD1, MYO15A, FAM74A4, ZNF385C, ZBTB25, CHRNB4, FGD5P1, CA5B, CCDC38, ZNF320, NDNF, TOGARAM2, CYP4F8, NICN1, TMC2, ZNF396, FAAP24, SPATA6L, MEIOC, ARSG, MYCBPAP, TRAF7, RNFT2, IGKV2D-36, GABPB2,
RSPH10B2, ZNF829, FMO2, RPL3P2, PRXL2C, PGBD4, NOS2P3, TRIM28, HINFP, APH1A, BLTP2, RPS6KA5, YKT6, PAAF1, GYG2P1, SH2D6, USP5, RNF222, RAB35, PCDHGB8P, ZNF490, EFCAB12, DNAJC5, CLN3, RASGRP3
